# MP_DECREASED_REGULATORY_T_CELL_NUMBER

Organism: Mus musculus
Source: MSigDB 2026.2.Mm, Mammalian Phenotype Ontology

reduced number of the specialized subpopulation of T cells that act to suppress activation of the immune system and thus maintain immune system homeostasis and prevent pathological self-reactivity

Members (63):
Lancl2 Diaph1 Xrcc5 Cd28 Ncf2 B4galt3 Batf Cfap119 Themis Rasgrp1 Ikzf1 Cd70 Il2rb Foxp3 Pip4k2c Bach2 Elmo1 Ikbkb Pclaf Cd38 Cd27 Gpr15 Traf3ip3 Il15 Sik3
Nfkbia Xcl1 Itk Marchf1 Gmds Duoxa2 Ptpn6 Ccl27a Mir125a Aire Il2 Usp17lc Gm5148 Cd86 Fads1 Lgals9 Card11 Cyrib Mir155 Tespa1 Stim1 Thbs1 Myct1 E2f1 Zfp335
Trim56 Cd40lg Vdr Ikbkg Pdcd1 H2-Ab1 Cd1d1 Rwdd1 Zap70 Carmil2 Map3k14 Ier3 Nfkb1

Exact source: MP:0004974
